abnormal response to pheromone
Schizosaccharomyces pombe, PomBase single-locus phenotype annotations

A conjugation phenotype in which a cell's response to mating pheromone is abnormal.

Identifier: FYPO:0000302
Synonyms: abnormal response to pheromone involved in conjugation with cellular fusion; defective response to pheromone
Parent terms: is a cellular response phenotype
Child terms with annotated genes: abnormal mitotic cell cycle arrest in response to pheromone (10); abnormal re-entry into mitotic cell cycle after pheromone arrest (2); abnormal transcriptional response to pheromone (26)

Genes whose perturbation gives this phenotype (9):
- map3 (pheromone M-factor receptor Map3): map3delta (deletion, microscopy) PMID:8380233
- ste6 (RasGEF Ste6): ste6-JM75 (unknown, Not assayed or wild type, microscopy) PMID:1934121; ste6-C6 (unknown, Not assayed or wild type, microscopy) PMID:1934121
- ste7 (meiosis specific arrestin family membrane adaptor Ste7): ste7-JM83 (unknown, Not assayed or wild type, microscopy) PMID:1934121
- byr2 (MAP kinase kinase kinase Byr2): ste8-JM86 (unknown, Not assayed or wild type, microscopy) PMID:1934121
- ste11 (DNA-binding transcription factor Ste11): aff1-312 (unknown, Not assayed or wild type, microscopy) PMID:1934121
- ste4 (MAPK cascade adaptor protein Ste4): ste4-JMl04 (unknown, Not assayed or wild type, microscopy) PMID:1934121
- srw1 (substrate-specific mitotic G1 APC coactivator Srw1/Ste9): ste9-B36 (unknown, Not assayed or wild type, microscopy) PMID:1934121
- byr1 (MAP kinase kinase Byr1): ste1-OG15 (unknown, Not assayed or wild type, microscopy) PMID:1934121; ste1-K22 (unknown, Not assayed or wild type, microscopy) PMID:1934121; ste3-JM66 (unknown, Not assayed or wild type, microscopy) PMID:1934121
- ras1 (GTPase Ras1): ste5-JM70 (unknown, Not assayed or wild type, microscopy) PMID:1934121

Further genes annotated to more specific terms (27):
- cdc13 (G2/M B-type cyclin Cdc13)
- cdc2 (cyclin-dependent protein kinase Cdk1/Cdc2)
- cdc25 (protein tyrosine phosphatase Cdc25)
- cdc42 (Rho family GTPase Cdc42)
- cig2 (G1/S-specific B-type cyclin Cig2)
- cpc2 (40S ribosomal protein RACK1)
- gap1 (GTPase-activating protein Gap1)
- git5 (G protein beta subunit Git5)
- gnr1 (heterotrimeric G protein beta subunit Gnr1)
- gpa1 (G-protein alpha subunit)
- mam2 (pheromone p-factor receptor Mam2)
- map1 (DNA-binding transcription factor, MADS-box Map1)
- map2 (P-factor pheromone Map2)
- nuc2 (anaphase-promoting complex TPR lobe subcomplex subunit Apc3)
- pmp1 (dual-specificity MAP kinase phosphatase Pmp1)
- pob1 (Boi family protein)
- pyp2 (protein tyrosine phosphatase Pyp2)
- rga4 (Rho-type GTPase-activating protein Rga4)
- rgs1 (G-protein-signaling regulator Rgs1)
- rum1 (CDK inhibitor Rum1)
- scd1 (RhoGEF Scd1)
- spk1 (MAP kinase Spk1)
- sxa2 (serine carboxypeptidase Sxa2)
- tea1 (cell end marker Tea1)
- tea2 (kinesin family plus-end directed microtubule motor Tea2)
- tip1 (CLIP170 family protein Tip1)
- tsc1 (Rheb GAP, hamartin Tsc1)
